Organism: Mus musculus
Source: CellMarker 2.0
Tissue: Ovary
Condition: normal

Marker genes (1):
- Tacstd2 (tumor-associated calcium signal transducer 2): experiment (PMID 33351795)

Cell type: Epithelial cell, Ovary
Cell Ontology: CL:0000066
Papers: Single-cell transcriptome landscape of ovarian cells during primordial follicle assembly in mice. PLoS biology 2020 (PMID 33351795)
